# multicellular organismal-level water homeostasis (GO:0050891)

Organism: Homo sapiens
Source: miEAA, GO Annotations indirect mature

microRNAs (23):
- hsa-miR-101-3p
- hsa-miR-125b-5p
- hsa-miR-132-3p
- hsa-miR-144-3p
- hsa-miR-145-5p
- hsa-miR-186-3p
- hsa-miR-223-3p
- hsa-miR-29b-3p
- hsa-miR-320a-3p
- hsa-miR-335-5p
- hsa-miR-4286
- hsa-miR-433-3p
- hsa-miR-4659a-3p
- hsa-miR-4659b-3p
- hsa-miR-4778-3p
- hsa-miR-494-3p
- hsa-miR-509-3p
- hsa-miR-5702
- hsa-miR-6885-3p
- hsa-miR-6887-3p
- hsa-miR-7106-3p
- hsa-miR-7154-5p
- hsa-miR-937-5p
